# positive regulation of isotype switching to IgG isotypes

Organism: Rattus norvegicus
Source: Gene Ontology annotations
Aspect: biological process
Evidence codes: IEA electronic annotation; ISO sequence orthology

Any process that activates or increases the frequency, rate or extent of isotype switching to IgG isotypes.

Genes annotated directly (1):
- Pms2 (PMS1 homolog 2, mismatch repair system component): involved in, IEA; ISO

Genes annotated directly: involved in, ISO (4):
- Paxip1 (PAX interacting protein 1)
- Mlh1 (mutL homolog 1)
- Pagr1 (Paxip1-associated glutamate-rich protein 1)
- Msh2 (mutS homolog 2)

Genes annotated directly: acts upstream of or within, ISO (8):
- Cd28 (Cd28 molecule)
- Ifng (interferon gamma)
- Ptprc (protein tyrosine phosphatase, receptor type, C)
- Tbx21 (T-box transcription factor 21)
- Atad5 (ATPase family, AAA domain containing 5)
- Cd40 (CD40 molecule)
- Il2 (interleukin 2)
- Il4 (interleukin 4)

Identifier: GO:0048304
Synonyms: positive regulation of class switch recombination to IgG isotypes; positive regulation of class switching to IgG isotypes; positive regulation of isotype switch recombination to IgG isotypes; up regulation of isotype switching to IgG isotypes; up-regulation of isotype switching to IgG isotypes; upregulation of isotype switching to IgG isotypes
Parent terms: is a positive regulation of isotype switching; is a regulation of isotype switching to IgG isotypes
Regulates: positively regulates isotype switching to IgG isotypes
